Gene set: dicarboxylic acid metabolic process (GO:0043648)
Species: Caenorhabditis elegans
Database: WormEnrichr library GO Biological Process GeneRIF Predicted zscore
Set type: genes predicted for the term from their co-expression with genes already linked to it

Genes (200):
him-3, rtel-1, nfx-1, bath-45, rrf-3, Y48G1BM.8, K01A11.3, B0001.2, T26A5.2, F26G1.1, rod-1, Y119C1A.1, bath-11, cyk-3, ocrl-1, fbxa-118, M162.9, ythc-2, C27F2.7, F55A11.4, sart-3, Y37H2A.7, C30G12.6, vps-8, F55A3.7,
npp-12, K06B9.4, aars-2, C16A11.4, btb-20, K12D12.5, dcaf-1, fbxa-212, atl-1, dars-2, K05C4.4, hsp-90, adpr-1, lrg-1, ddb-1, htp-3, dgk-4, K03H1.11, R05D3.12, drp-1, nmy-2, mtm-1, fbxa-207, bath-14, morc-1,
xrep-4, pgap-1, fbxa-197, ego-1, C09D4.4, parn-1, tbcd-1, mip-1, cua-1, B0250.7, Y73B3A.20, fbxa-121, bath-34, mut-14, duo-3, cku-70, brap-2, Y102A5C.35, smc-6, pgl-2, dna-2, prg-2, gop-1, T14B4.1, tpp-2,
duo-1, mip-2, F16B4.6, fbxa-198, mlst-8, heri-1, K09D9.12, btf-1, C17G10.1, Y71H2B.5, rev-3, npp-6, ubr-1, vars-1, rad-54.L, ints-2, F35G12.12, ztf-20, fbxc-43, rde-1, F14D2.8, fbxa-95, gmps-1, gro-1, R11A8.1,
lotr-1, iars-1, znfx-1, C28H8.3, ztf-1, C16C8.16, msh-5, C46C2.3, K11H3.8, met-2, R11D1.1, him-1, mut-7, K11H3.4, ima-1, zyg-9, H04D03.2, let-716, fbxa-122, pid-4, bath-18, npp-15, Y71H2B.11, R119.1, eif-2A,
smgl-1, vha-7, sdha-2, rpoa-2, bath-3, msh-2, phka-1, bath-7, Y53C10A.1, Y54E10A.11, nish-1, C40A11.8, coh-4, marc-6, C28A5.1, iars-2, rpap-2, ddx-19, bath-22, F54D10.4, obr-4, hrde-4, bath-13, F55A3.6, F26F2.7,
fzo-1, catp-6, slfl-4, wrn-1, C05D11.1, parg-1, nefr-1, lars-1, dom-3, mre-11, fbxa-203, wago-1, C17H12.2, F45F2.10, npp-14, F52C6.3, R10H10.7, smg-3, W06A11.4, Y57A10A.4, F46F11.1, C16A11.5, acl-11, herd-1, zim-3,
pid-5, apc-1, rmh-1, drh-3, nrde-2, C18H2.2, bath-21, hrpk-2, ZK973.1, C16A11.3, aak-1, msh-6, fbxa-193, K10C3.5, polq-1, M116.5, hum-2, bath-12, nos-1, clk-2, mars-1, fbxa-117, Y46G5A.6, Y37H2A.18, gly-14
